Relations of Homo sapiens PHTF2 in curated interaction databases, through Pathway Commons

PHTF2 interacts with BTRC (BioGRID) [PMID 33961781]; DHRS2 (IntAct/BioGRID) [PMID 30021884]; ELAVL1 (BioGRID) [PMID 19322201]; FBXW11 (BioGRID) [PMID 33961781]; GPR156 (IntAct/BioGRID) [PMID 28514442, 33961781]; LYPD3 (IntAct/BioGRID) [PMID 26186194, 28514442, 33961781]; OSBPL3 (BioGRID) [PMID 33961781]; OSBPL6 (BioGRID) [PMID 33961781]; PHTF1 (BioGRID) [PMID 33961781]; STXBP1 (BioGRID) [PMID 33961781]; STXBP2 (BioGRID) [PMID 33961781]; TRIM25 (BioGRID) [PMID 29117863]; TTYH1 (BioGRID) [PMID 33961781]; VAPA (BioGRID) [PMID 33961781]; VIRMA (BioGRID) [PMID 29507755].